Organism: Mus musculus
Source: miEAA, NPInter mature

microRNAs (3):
mmu-miR-146a-5p, mmu-miR-146b-5p, mmu-miR-134-5p

microRNA set: NONMMUG013873
